enoxolone CTD 00003674
Homo sapiens, Enrichr library DSigDB

Set type: genes related to a drug: targets, kinase assay hits, perturbation signatures and literature links
Resource: http://tanlab.ucdenver.edu/DSigDB/DSigDBv1.0/

Genes (24):
- RELA (RELA proto-oncogene, NF-kB subunit)
- HSD11B1 (hydroxysteroid 11-beta dehydrogenase 1)
- VEGFA (vascular endothelial growth factor A)
- NFKB1 (nuclear factor kappa B subunit 1)
- GMNN (geminin DNA replication inhibitor)
- PPARG (peroxisome proliferator activated receptor gamma)
- CYP2C19 (cytochrome P450 family 2 subfamily C member 19)
- CYP3A4 (cytochrome P450 family 3 subfamily A member 4)
- PRKCD (protein kinase C delta)
- TDP1 (tyrosyl-DNA phosphodiesterase 1)
- AKR1C3 (aldo-keto reductase family 1 member C3)
- NR3C1 (nuclear receptor subfamily 3 group C member 1)
- PRKCB (protein kinase C beta)
- CYP2C9 (cytochrome P450 family 2 subfamily C member 9)
- NFKBIA (NFKB inhibitor alpha)
- PRKCA (protein kinase C alpha)
- HSD11B2 (hydroxysteroid 11-beta dehydrogenase 2)
- TNF (tumor necrosis factor)
- MMP9 (matrix metallopeptidase 9)
- POLK (DNA polymerase kappa)
- AKR1C4 (aldo-keto reductase family 1 member C4)
- CYP2D6 (cytochrome P450 family 2 subfamily D member 6 (gene/pseudogene))
- HSPB1 (heat shock protein family B (small) member 1)
- AKR1B10 (aldo-keto reductase family 1 member B10)
